Organism: Candida albicans SC5314
Source: Gene Ontology annotations
Aspect: biological process
Evidence codes: IBA biological aspect of ancestor; IEA electronic annotation; IMP mutant phenotype

Genes annotated directly (5):
- CAALFM_C209960WA (thiosulfate sulfurtransferase): involved in, IBA
- CAALFM_C401500WA (uncharacterized protein): involved in, IBA
- NCS2 (Ncs2p): acts upstream of or within, IMP PMID:37462076 | involved in, IBA
- SPL1 (Spl1p): acts upstream of or within, IEA
- UBA4 (Uba4p): involved in, IBA

Further genes annotated to more specific terms (1):
CAALFM_C114330WA

GO term: tRNA wobble position uridine thiolation
The process in which a uridine residue at position 34 in the anticodon of a tRNA is post-transcriptionally thiolated at the C2 position. This process involves transfer of a sulfur from L-cysteine to position C2 by several steps.
Identifier: GO:0002143
Synonyms: tRNA wobble uridine thiolation; wobble position s2U biosynthesis
Parent terms: is a tRNA wobble uridine modification; is a tRNA thio-modification
Child terms with annotated genes: mitochondrial tRNA wobble position uridine thiolation (1)
